Organism: Mus musculus
Source: Gene Ontology annotations
Aspect: biological process
Evidence codes: IMP mutant phenotype

Genes annotated directly (1):
- Tnfrsf1b (tumor necrosis factor receptor superfamily, member 1b): involved in, IMP (regulates neuroinflammatory response; has start location oligodendrocyte precursor cell; has end location neuron; regulates neuroinflammatory response; has start location oligodendrocyte) PMID:27147664

Further genes annotated to more specific terms (3):
Ctnnb1, Wnt1, Fzd1

GO term: glial cell-neuron signaling
Cell-cell signaling that mediates the transfer of information from a glial cell to a neuron. This signaling has been shown to be mediated by various molecules, depending on which glial cells release them, and in which tissues the signaling occurs, e.g. microglial cell-derived nerve growth factor (NGF) in the retina, or microglial cell-derived superoxide ions in the cerebellum.
Identifier: GO:0150098
Synonyms: glia-neuron signaling; glia-neuron signalling; glia-neurone signaling; glia-neurone signalling; glial cell- neuron signalling; glial cell-neurone signalling
Parent terms: is a cell-cell signaling
Child terms with annotated genes: astrocyte-dopaminergic neuron signaling (3)
